abnormal placental transport
Mus musculus, Mouse Genome Informatics, Mammalian Phenotype annotations of single-gene genotypes

anomaly in the conveyance of metabolic products and nutrients across the placenta

Identifier: MP:0004265
Parent terms: is a abnormal placenta physiology

Genes whose perturbation gives this phenotype (12):
- Ern1 (endoplasmic reticulum to nucleus signalling 1): Ern1<tm1Tiw>/Ern1<tm1Tiw> PMID:19805353
- Slc43a2 (solute carrier family 43, member 2): Slc43a2<Gt(258C1)Cmhd>/Slc43a2<Gt(258C1)Cmhd> PMID:25480797
- Heph (hephaestin): Heph<sla>/Y PMID:708646; Heph<sla>/Heph<sla> PMID:708646
- Gjb2 (gap junction protein, beta 2): Gjb2<tm1Kwi>/Gjb2<tm1Kwi> PMID:9508777
- Spint1 (serine protease inhibitor, Kunitz type 1): Spint1<tm1Hk>/Spint1<tm1Hk> PMID:15964823
- Slc2a3 (solute carrier family 2 (facilitated glucose transporter), member 3): Slc2a3<tm1Dksr>/Slc2a3<+> PMID:17213475
- Igf2 (insulin-like growth factor 2): Igf2<tm1Wrk>/Igf2<+> PMID:12087403
- Slc13a4 (solute carrier family 13 (sodium/sulfate symporters), member 4): Slc13a4<tm1a(EUCOMM)Wtsi>/Slc13a4<tm1a(EUCOMM)Wtsi> PMID:26292834
- Syna (syncytin a): Syna<tm1.1Ics>/Syna<tm1.1Ics> PMID:19564597
- Mir127 (microRNA 127): Mir127<tm1.1Acfs>/Mir127<+> PMID:26138477
- Rb1 (RB transcriptional corepressor 1): Rb1<tm1Tyj>/Rb1<tm1Tyj> PMID:16449662; Rb1<tm1Dwg>/Rb1<tm1Dwg> PMID:16449662
- Slc52a3 (solute carrier protein family 52, member 3): Slc52a3<tm2a(KOMP)Wtsi>/Slc52a3<tm2a(KOMP)Wtsi> PMID:27272163
